# positive regulation of cell-matrix adhesion

Organism: Danio rerio
Source: Gene Ontology annotations
Aspect: biological process
Evidence codes: IDA direct assay

Any process that activates or increases the rate or extent of cell adhesion to an extracellular matrix.

Genes annotated directly (1):
- robo4 (roundabout, axon guidance receptor, homolog 4 (Drosophila)): acts upstream of or within, IDA PMID:16481322

Further genes annotated to more specific terms (2):
cfap77, vegfaa

Identifier: GO:0001954
Synonyms: up regulation of cell-matrix adhesion; up-regulation of cell-matrix adhesion; upregulation of cell-matrix adhesion
Parent terms: is a regulation of cell-matrix adhesion; is a positive regulation of cell-substrate adhesion
Regulates: positively regulates cell-matrix adhesion
Child terms with annotated genes: positive regulation of focal adhesion assembly (2)
